Organism: Homo sapiens
Source: miEAA, miRTarBase mature

microRNAs (4):
- hsa-miR-203b-3p
- hsa-miR-6776-3p
- hsa-miR-200c-5p
- hsa-miR-550a-3p

microRNA set: TM4SF19
